Organism: Homo sapiens
Source: ChEA3 tissue library, all tissues
Content: genes co-expressed with the factor in samples of this tissue

Co-expressed genes (300):
HNRNPA3P13, OR8B7P, TRIT1, EEF1B2P8, TAF7, CYP4F35P, GBA1LP, WSB1, RPL7P35, RAG1, HNRNPH2, AQP11, RP11-79D8.2, GYG2P1, TUBA1A, CTPS2, RP11-419N10.5, DNTT, RAG2, UBE2E3, FAM241B, FUNDC1, TUBB2B, HAUS1P1, SUMO2,
ZNF586, HSDL1, ZIC3, MORN4, TIGD2, CTC-498M16.3, FZD3, PFDN4, ZKSCAN8, NAE1, CNN3, RCN2, ZNF181, HSF2, SRP9, NACAP7, ARMH4, GOLGA6L9, ZNF260, BNIP3P1, CLRN1, FAIM, GTF2H2, KCND3, RP11-98D18.7,
RP11-451O13.1, DNER, TRGV5P, HDAC2, NFYB, AC010731.6, KICS2, PARP2, RPL11P5, NREP, DENND6A, RP11-531F16.3, WNK3, MAGED4B, UCHL1, RD3, COX7BP1, RP11-744K17.3, SCMH1, BNIP3, PCDHB2, MISO1, RFX3, HMGCS1, RPS24P7,
WDR17, TP53INP1, RCHY1, FGFBP3, HDHD2, NAP1L1, IL17RD, CXADR, LRIG2, PTBP2, UPF2, BACH2, TET1, TSPAN6, SSBP2, GET1, RPL12P41, ANKRD46, CCNG1, OR4A49P, CRISPLD1, CTA-253N17.1, SLC17A6, BSCL2, SMARCE1,
TTC14, AC004980.9, VTA1, MLLT11, GULP1, ZNF559-ZNF177, NIPSNAP1, UBE2V2, ZC2HC1A, MSMO1, GPR19, COPZ1, PCCA, AP3S1, VBP1, ZNF614, MARCHF5, TRIM64B, CRMP1, PGK1, SCHIP1, RNF138, PLEKHD1, RP11-397J20.1, ZKSCAN1,
RMI1, ZFAND6, ARL6IP6, YWHAQ, SLC30A9, UBE2D1, PAFAH1B3, ZNF670, FABP7, KDM5B, STARD4, TFG, CC2D2A, ZNF585A, OCIAD1, PAIP2, BRI3BPP1, RP11-512F24.1, NUDT10, MACIR, RP11-12J10.3, CEP170, TUBB3, SRR, CSRNP3,
CDO1, BMPR1A, FBXL2, GALNT7, CROCCP2, ZNF177, ABHD13, DRC8, CDH2, CELF4, LCN6, PMS1, GIN1, ACTR3B, FDFT1, NCBP2, GSTA4, MACROH2A2, ALG1L12P, RP13-608F4.5, MARCHF6, C18orf32, RP11-1070B7.2, TCAF1, ICE2,
SHCBP1L, PNMA1, CDH12P4, OR4A14P, SQLE, TTYH1, AL450992.6, PWWP2A, RP11-1070A24.1, CLGN, RP11-7G12.1, ZNF595, ZC3H14, FAM229B, PPAT, MORF4L2, RPL35P6, LARS2, ZNF43, RP1-89D4.1, CBR3, HNRNPH3, ZNF235, CD200, OR7E14P,
ENAH, CLNS1A, KIAA1549, DARS1, WASF1, RUFY2, TSPAN3, IDI1, SDHAF2, ACADM, H3-3A, KLC1, RP1-37E16.12, CYP51A1, USP45, FNBP1L, ZNF681, CCDC90B, ZNF415, IPO11, LHX9, CBX5, DNAJC18, STAU2, RPS3A,
SLIT2, LRGUK, RP11-231E6.3, AFF3, PGM2L1, USP11, CREBZF, VRK3, TPGS2, NARF, DUSP18, PPP1R17, XPO5, TUBB, BOC, SLC35B4, CDH12P1, CDH12P3, RP11-974F13, CADM1, PLCH1, ZBTB7C, FAM133A, CEP97, ATAT1,
SRP14, EIF3E, AC012454.4, CCDC121, GRIK2, RP11-262D11.2, RP11-217O12.1, TUBB2BP1, HS6ST2, LRFN5, COL28A1, DFFA, REEP2, MPLKIP, NLGN4X, DDX50, DEPDC4, ZNF454, CTD-2554C21.2, LDHB, WDR20, NUDT11, HAUS1, MFAP2, MATR3,
ATP5PDP2, GLO1, PIGF, TOP2B, WDR47, DPYSL5, MSANTD3-TMEFF1, BNIP3P9, RP11-382A20.3, PHF6, SAMD11P1, RPL12P44, KCTD6, ZNF714, POGLUT1, ACOXL, MOB4, SSX7, CNTNAP2, C17orf75, ACAT2, MLF1, ZFR2, SYN3, SLC25A41

Transcription factor: ZNF391 (zinc finger protein 391)
